# Corneal Neovascularization

Organism: Homo sapiens
Source: DisGeNET, all sources
Class: Disease or Syndrome

Score 0.3 or more (2):
- VEGFA (vascular endothelial growth factor A)
- FGF2 (fibroblast growth factor 2)

Score 0.1 to 0.3 (18):
FLT1, ITGAV, MUC4, ARVCF, COMT, CYP1B1, FOXE3, GJB2, GP1BB, RREB1, TBX1, HIRA, UFD1, SEC24C, GJB6, NLRP1, NGLY1, JMJD1C

Score below 0.1, mostly text-mined (97):
- MMP9 (matrix metallopeptidase 9)
- COL18A1 (collagen type XVIII alpha 1 chain)
- CTNNB1 (catenin beta 1)
- HIF1A (hypoxia inducible factor 1 subunit alpha)
- IL1B (interleukin 1 beta)
- KDR (kinase insert domain receptor)
- PECAM1 (platelet and endothelial cell adhesion molecule 1)
- PLG (plasminogen)
- PROX1 (prospero homeobox 1)
- CCL2 (C-C motif chemokine ligand 2)
- TAC1 (tachykinin precursor 1)
- NTN4 (netrin 4)
- MIR132 (microRNA 132)
- MIR184 (microRNA 184)
- MIR1246 (microRNA 1246)
- AAVS1 (adeno-associated virus integration site 1)
- AGT (angiotensinogen)
- AKT1 (AKT serine/threonine kinase 1)
- ALB (albumin)
- ANGPT2 (angiopoietin 2)
- APOE (apolipoprotein E)
- ARF1 (ARF GTPase 1)
- CEACAM1 (CEA cell adhesion molecule 1)
- TSPO (translocator protein)
- VPS51 (VPS51 subunit of GARP complex)
- CHRM3 (cholinergic receptor muscarinic 3)
- DCN (decorin)
- DMD (dystrophin)
- ECM1 (extracellular matrix protein 1)
- EDNRB (endothelin receptor type B)
- EGF (epidermal growth factor)
- EMP2 (epithelial membrane protein 2)
- FGF7 (fibroblast growth factor 7)
- FOXC2 (forkhead box C2)
- GLB1 (galactosidase beta 1)
- GLI3 (GLI family zinc finger 3)
- CXCL1 (C-X-C motif chemokine ligand 1)
- HGF (hepatocyte growth factor)
- ICAM1 (intercellular adhesion molecule 1)
- IKBKB (inhibitor of nuclear factor kappa B kinase subunit beta)
- IL1RN (interleukin 1 receptor antagonist)
- IL6 (interleukin 6)
- CXCL8 (C-X-C motif chemokine ligand 8)
- INSR (insulin receptor)
- IRS1 (insulin receptor substrate 1)
- KRT3 (keratin 3)
- KRT13 (keratin 13)
- LGALS3 (galectin 3)
- MMP2 (matrix metallopeptidase 2)
- MMP3 (matrix metallopeptidase 3)
- MMP12 (matrix metallopeptidase 12)
- MMP13 (matrix metallopeptidase 13)
- MMP14 (matrix metallopeptidase 14)
- NRF1 (nuclear respiratory factor 1)
- PDGFRB (platelet derived growth factor receptor beta)
- SERPINF1 (serpin family F member 1)
- PLAT (plasminogen activator, tissue type)
- PLXNA2 (plexin A2)
- PPARA (peroxisome proliferator activated receptor alpha)
- PTAFR (platelet activating factor receptor)
- CXCL12 (C-X-C motif chemokine ligand 12)
- SEMA3F (semaphorin 3F)
- TACR1 (tachykinin receptor 1)
- TEK (TEK receptor tyrosine kinase)
- TIMP1 (TIMP metallopeptidase inhibitor 1)
- TLR3 (toll like receptor 3)
- TLR4 (toll like receptor 4)
- VEGFC (vascular endothelial growth factor C)
- VIM (vimentin)
- WNT1 (Wnt family member 1)
- CXCR4 (C-X-C motif chemokine receptor 4)
- RIPK1 (receptor interacting serine/threonine kinase 1)
- BCL10 (BCL10 immune signaling adaptor)
- ANGPTL1 (angiopoietin like 1)
- ADIPOQ (adiponectin, C1Q and collagen domain containing)
- NTN1 (netrin 1)
- PCLAF (PCNA clamp associated factor)
- LYVE1 (lymphatic vessel endothelial hyaluronan receptor 1)
- CD160 (CD160 molecule)
- TRAM1 (translocation associated membrane protein 1)
- TMED7 (transmembrane p24 trafficking protein 7)
- ANGPT4 (angiopoietin 4)
- ADAMTS9 (ADAM metallopeptidase with thrombospondin type 1 motif 9)
- SLURP1 (secreted LY6/PLAUR domain containing 1)
- IL38 (interleukin 38)
- TICAM2 (TIR domain containing adaptor molecule 2)
- MIR155 (microRNA 155)
- MIR204 (microRNA 204)
- MIR206 (microRNA 206)
- MIR211 (microRNA 211)
- MIR223 (microRNA 223)
- MIR296 (microRNA 296)
- MXRA7 (matrix remodeling associated 7)
- MIAT (myocardial infarction associated transcript)
- C20orf181 (chromosome 20 putative open reading frame 181)
- MIR1275 (microRNA 1275)
- TMED7-TICAM2 (TMED7-TICAM2 readthrough)

UMLS: C0085109
